# skeletal muscle organ development (GO:0060538)

Organism: Drosophila melanogaster
Source: FlyEnrichr library GO Biological Process 2018
Set type: genes annotated to a Gene Ontology biological process

Genes (10):
kuz lbe lbl lmd Mef2 Msp300 N sls vkg wupA
